Gene list: MP_ABNORMAL_SWEET_TASTE_SENSITIVITY
Species: Mus musculus
Database: MSigDB 2026.2.Mm, Mammalian Phenotype Ontology
Description: changes in the ability to perceive a particular flavor or suggestion of something sweet by the chemoreceptors of the gustatory system
Exact source: MP:0004209

Members (9):
- Pou2f3 (POU domain, class 2, transcription factor 3)
- Trpm5 (transient receptor potential cation channel, subfamily M, member 5)
- Tas1r3 (taste receptor, type 1, member 3)
- Tas1r2 (taste receptor, type 1, member 2)
- Calhm3 (calcium homeostasis modulator 3)
- Gnat3 (G protein subunit alpha transducin 3)
- Plcb2 (phospholipase C, beta 2)
- Rgs21 (regulator of G-protein signalling 21)
- Cnr1 (cannabinoid receptor 1)
